Therapeutic Target Database, literature-reported target

Drugs by highest clinical status
Investigative: E-pentenylbutanedioic acid 32 (inhibitor); ISOPENTENYL PYROPHOSPHATE (inhibitor)

Function: Generates ditrans,octacis-undecaprenyl pyrophosphate (UPP) from isopentenyl pyrophosphate (IPP) and farnesyl diphosphate (FPP). UPP is the precursor of glycosyl carrier lipid in the biosynthesis of bacterial cell wall polysaccharide components such as peptidoglycan and lipopolysaccharide.
EC number: EC 2.5.1.31
Class: Alkyl aryl transferase
Synonyms: ispU; Undecaprenyl diphosphate synthase; Undecaprenyl diphosphate  synthase; UPP synthetase; UPP synthase; UDS; Di-trans-poly-cis-decaprenylcistransferase
Gene: Bact ispU
Target: Bacterial Undecaprenyl pyrophosphate synthetase (Bact ispU)
